BCL11B human tf ARCHS4 coexpression
Homo sapiens, Enrichr library ARCHS4 TFs Coexp

Set type: genes whose expression correlates most with the named gene across public RNA-seq samples
Resource: http://amp.pharm.mssm.edu/archs4

Genes (299):
AAK1, ABCD2, AC013264.1, ACAP1, ADCY7, ADD3, AGO4, AKAP13, AKNA, AL034550.1, AL078584.1, ANKRD12, ANKRD44, ANTXRLP1, APBB1IP, ARAP2, ARHGAP25, ARHGAP30, ARHGAP4, ARHGAP45, ARHGAP9, ARHGEF1, ARHGEF3, ARL4C, ATM,
ATP2A3, ATP8B2, ATXN7, BACH2, BCL11A, BCL9L, BICRAL, BTG1, BTN3A1, BTN3A3, C11orf21, CACNA1I, CAMK4, CARD11, CARD8, CARMIL2, CASP8, CAVIN4, CCDC88B, CCDC88C, CCR12P, CD247, CD28, CD3E, CD4,
CD48, CD5, CD6, CD7, CDC14A, CDC42SE1, CDKN1B, CELF2, CEP85L, CFLAR, CHD2, CHD3, CHMP7, CLEC2D, CNOT6L, CNTRL, CREBBP, CRLF3, CTB-133G6.1, CTD-2207O23.3, CYFIP2, CYLD, CYTH1, CYTIP, DDX17,
DDX5, DEF6, DENND1C, DENND2D, DGKA, DNAH1, DOCK10, DOCK11, DOCK2, DOCK8, DPYSL2, DYRK2, E2F3P1, EEIG1, EMB, EPHA5, ETS1, EVI2B, EVL, FAM78A, FGD3, FLT3LG, FMNL1, FYB1, FYN,
GBP2, GIMAP1, GIMAP1-GIMAP5, GIMAP4, GIMAP5, GIMAP6, GIMAP8, GOLGA5P1, GPR174, GPRIN3, GPSM3, GRAPL, GVINP1, HCLS1, HECA, HELB, HERC1, HIGD1AP17, HIVEP2, HLA-E, ICOS, IKZF1, IKZF3, IL10RA, IL16,
IL7R, INPP4A, IPCEF1, ITGA4, ITGAL, ITK, ITPKB, JADE2, JAK1, JAK3, JAML, JUNB, KANSL1, KAT6A, KCNA3, KDM2A, KDM7A, KIF21B, KLF12, KLF13, KLF2, KLF3, KMT2A, KMT2E, KRT72,
KRT73, LAT, LBH, LCK, LCP2, LDLRAP1, LEF1, LIMD2, LNPEP, LRCH4, LYST, MAF, MAP3K1, MARF1, MBNL1, MEF2C, MLLT6, MTCYBP23, MTND5P32, MYCBP2, NCKAP1L, NFATC2, NFIA, NFIB, NFKBIZ,
NLRC3, NLRC5, NLRP1, NPIPB5, OGT, OXNAD1, P2RY8, PACS1, PAG1, PARP8, PBXIP1, PCNX1, PCSK7, PDE3B, PDE7A, PGGHG, PIK3CD, PIK3IP1, PLCB2, PRDM2, PRKCH, PSD4, PSTPIP1, PTPRC, PTPRJ,
RAPGEF6, RASA2, RASA3, RASAL3, RASGRP1, RASGRP2, RASSF5, RBL2, RBM33, RCAN3, RESF1, RICTOR, RIPOR2, RNF125, RNF166, RNF213, RNF44, RORA, RP11-1094M14.8, RP11-432B6.1, RP11-564A8.8, RP11-686D22.10, RP11-925D8.3, RUNX3, S1PR1,
SAMHD1, SATB1, SECISBP2, SEMA4D, SEPTIN1, SETD1B, SF1, SF3B1, SH2D1A, SIDT1, SLC7A6, SLFN12L, SLFN5, SMCHD1, SMG1, SNRK, SORL1, SOX11, SP100, SP4, SPATA13, SPOCK2, SRRM2, SSH2, ST6GAL1,
STARD5, STK10, STK17B, STK38, STK4, SUN2, SYNE1, SYNE2, SYNE3, SYNRG, TAGAP, TBC1D10C, TC2N, TECPR1, TESPA1, THEMIS, TMC6, TMC8, TMEM131L, TMEM154, TMEM63A, TMSB4XP6, TNFAIP3, TRABD2A, TRAF3IP3,
TRANK1, TRAPPC10, TRAT1, TRAV13-2, TRAV20, TRAV23DV6, TRBC1, TRBC2, TRBV3-1, TXK, TXNIP, UBASH3A, USP15, UVRAG, VPS13C, WIPF1, XRN1, ZAP70, ZBTB40, ZC3H12D, ZNF101, ZNF276, ZNF831, ZZEF1
